Set: MP_DECREASED_ACUTE_INFLAMMATION
Species: Mus musculus
Database: MSigDB 2026.2.Mm, Mammalian Phenotype Ontology
Description: less than the expected early reaction of the microcirculation, characterized by movement of fluid and leukocytes from the blood into extravascular tissues; initiated by injury, infection, or local immune response
Exact source: MP:0005087

Members (186):
Ahr, Trpv1, Serpine1, Itgb2, Spp1, Trip10, Icam1, Ighm, Btk, Cd74, Mmp19, Plpp6, Naaa, Zdhhc11, Cd14, Vipr2, S1pr3, Hmgxb4, Litaf, Cd40, Cebpb, Ptgs2, Stat1, Ifng, Cd209b,
Rag2, Apba3, C9, Nod2, Ptgir, Casp4, Irak4, Cysltr1, Il17a, Mmp3, Tlr4, Ifngr1, Pla2r1, Tnfrsf4, Cd207, Cd81, Ptgdr2, Tnf, Ccrl2, Cckbr, Lta, Il17f, Kit, Ifi35, Abraxas2,
Gca, Ccr1, Stim1, Cysltr2, Ccr7, Il12a, Nlrp12, Creb3l3, Tradd, Mmp25, Sod3, Ms4a2, Selp, Gab2, Ly96, Irak2, Serpinb3a, Nos2, Cd1d1, Pycard, Sbsn, Stxbp2, Ccl5, Ptgdr, Nr1h3,
F3, Cd28, Ube2n, Ecm1, F2rl1, Parp1, Tslp, Mapkapk2, Npy1r, Fcer1a, Ifngr2, F2r, Birc3, Fut7, F2, Fcer1g, Il12b, Peli1, Orai1, Ednrb, Ltb4r2, Ikbkg, Cyth2, Il34, Bdkrb1,
Nsmaf, Nlrp10, Arel1, Ido1, Ptgds, Lta4h, Tyrobp, Pla2g5, Ccr5, Ptprc, S100a9, Ptk2b, Nmi, Alox5, Il33, Suv39h1, H2-DMa, Terf2ip, Il21r, Nlrp3, Cpa3, Sphk1, Cxcl5, Pgf, Nectin4,
Lacc1, Relb, Cd44, Cd83, Cav1, Sema4a, Il1b, Rhoh, Ptger4, Fpr2, Anxa5, Ltb4r1, Acss2, Hpse, Pla2g3, Akip1, Nfkbib, Il13ra2, Nox4, Ms4a6d, Mrs2, Apoe, Fcgr3, Ephb6, Mif,
Ltc4s, Tgm2, Ccr4, Itgal, Tnfsf4, Ccl17, B4galt1, Clic4, Clec4e, Ticam1, Ccr2, Map3k8, Ggt5, Alox5ap, Ido2, Clec4d, Apcs, Ifi204, Ptger1, Eef1a2, Il3, Ccr6, Lbp, Sh3yl1, Il1r1,
Il18, Bid, Gna11, Ccl3, Brcc3, Cxcl10, Ccl2, Adora3, Enpp2, Il15, Tnfrsf1a
